Organism: Homo sapiens
Source: Harmonizome dataset Pathway Commons Protein-Protein Interactions
Set type: interacting protein
Association: protein-protein associations from low-throughput or high-throughput protein-protein interaction data
Measurement: association by data aggregation

Genes (20):
- BLOC1S6 (biogenesis of lysosomal organelles complex 1 subunit 6)
- CBFA2T2 (CBFA2/RUNX1 partner transcriptional co-repressor 2)
- COIL (coilin)
- DCTPP1 (dCTP pyrophosphatase 1)
- HPRT1 (hypoxanthine phosphoribosyltransferase 1)
- HSD17B14 (hydroxysteroid 17-beta dehydrogenase 14)
- JUP (junction plakoglobin)
- MDFI (MyoD family inhibitor)
- NECAB2 (N-terminal EF-hand calcium binding protein 2)
- NME1 (NME/NM23 nucleoside diphosphate kinase 1)
- PCBD1 (pterin-4 alpha-carbinolamine dehydratase 1)
- PTS (6-pyruvoyltetrahydropterin synthase)
- RABAC1 (Rab acceptor 1)
- RBBP8 (RB binding protein 8, endonuclease)
- RPIA (ribose 5-phosphate isomerase A)
- SFN (stratifin)
- SMN2 (survival of motor neuron 2, centromeric)
- THAP1 (THAP domain containing 1)
- TRIP13 (thyroid hormone receptor interactor 13)
- XIAP (X-linked inhibitor of apoptosis)

Gene set: WDYHV1
WDYHV motif containing 1.  (NCBI Entrez Gene Database, 55093)
Link: http://www.ncbi.nlm.nih.gov/gene/55093
